rRNA acetylation involved in maturation of SSU-rRNA
Schizosaccharomyces pombe, Gene Ontology annotations

Any rRNA acetylation that is involved in maturation of SSU-rRNA.

Identifier: GO:1904812
Synonyms: rRNA acetylation involved in SSU-rRNA maturation
Parent terms: is a rRNA acetylation; part of maturation of SSU-rRNA
Aspect: biological process
Evidence codes: IBA biological aspect of ancestor; IEA electronic annotation; IMP mutant phenotype

Genes annotated directly (1):
- nat10 (rRNA/tRNA cytidine N-acetyltransferase): involved in, IMP PMID:25402480; IEA; IBA
